Organism: Homo sapiens
Source: Orphanet rare diseases and associated genes

Associated genes (1):
- PAICS (phosphoribosylaminoimidazole carboxylase and phosphoribosylaminoimidazolesuccinocarboxamide synthase): disease-causing germline mutation(s), PMID:31600779

Disease: PAICS deficiency
A rare disorder of purine metabolism characterized by multiple congenital anomalies/dysmorphic features including craniofacial dysmorphism especially of the midface with flat face, low set ears, nasal hypoplasia, low nasal bridge, choanal atresia/stenosis and hypertelorism. Other malformations include, esophageal atresia with or without treacheoesophageal fistula, as well as malformations of ribs, lungs, vertebrae, legs, toes and fingers.
Identifier: ORPHA:633099
Parent terms: is a Lethal multiple congenital anomalies/dysmorphic syndrome; is a Disorder of purine metabolism; is a Genetic lethal multiple congenital anomalies/dysmorphic syndrome
